Organism: Homo sapiens
Source: KEA3, STRING.bind library
Content: physical partners from STRING

Interacting proteins (86):
A1BG-AS1 BIRC6 CASK CD14 CHUK DLG5 EHHADH EIF2AK2 FADD GRID2IP HMGB1 HSP90AA1 HSP90AB1 IGDCC3 IKBKB IKBKG IL1A IL1B IL1R1 IL1RAP IL33 IL33R IRAK1BP1 IRAK2 IRAK3
IRAK4 IRF7 LNX1 LY96 MAGI3 MAP3K3 MAP3K7 MIB1 MIB2 MYD88 NFKBIA NGF NGFR PATJ PDZD2 PDZRN3 PDZRN4 PELI1 PELI2 PELI3 PRKCI PRKCZ REL RIPK2 RNF151
RNF41 SGK3 SQSTM1 TAB1 TAB2 TAB3 TIRAP TLR1 TLR2 TLR3 TLR4 TLR6 TLR7 TLR8 TLR9 TNF TOLLIP TRAF1 TRAF2 TRAF3 TRAF4 TRAF5 TRAF6 TRAF7 TRAP1
UBE2D1 UBE2D2 UBE2D3 UBE2D4 UBE2E1 UBE2E2 UBE2E3 UBE2N UBE2T UBE2V1 VASP

Kinase: IRAK1 (interleukin 1 receptor associated kinase 1)
